Set: Polydrug Use
Species: Homo sapiens
Database: Harmonizome dataset DisGeNET Gene-Disease Associations
Link: https://www.disgenet.org/browser/0/1/0/C0678255
Set type: disease
Association: gene-disease associations curated from genetic association studies
Measurement: genetic association by data aggregation from genome-wide association and other genetic association studies

Genes (7):
CALM1, CALM2, CALM3, CAMKMT, CRLS1, KRIT1, RPS6KA3
